Organism: Homo sapiens
Source: Harmonizome dataset GO Cellular Component Annotations 2015
Set type: cellular component

Genes (18):
- ATG14 (autophagy related 14)
- BECN1 (beclin 1)
- MTOR (mechanistic target of rapamycin kinase)
- PIK3C2A (phosphatidylinositol-4-phosphate 3-kinase catalytic subunit type 2 alpha)
- PIK3C2B (phosphatidylinositol-4-phosphate 3-kinase catalytic subunit type 2 beta)
- PIK3C2G (phosphatidylinositol-4-phosphate 3-kinase catalytic subunit type 2 gamma)
- PIK3C3 (phosphatidylinositol 3-kinase catalytic subunit type 3)
- PIK3CA (phosphatidylinositol-4,5-bisphosphate 3-kinase catalytic subunit alpha)
- PIK3CB (phosphatidylinositol-4,5-bisphosphate 3-kinase catalytic subunit beta)
- PIK3CD (phosphatidylinositol-4,5-bisphosphate 3-kinase catalytic subunit delta)
- PIK3CG (phosphatidylinositol-4,5-bisphosphate 3-kinase catalytic subunit gamma)
- PIK3R1 (phosphoinositide-3-kinase regulatory subunit 1)
- PIK3R2 (phosphoinositide-3-kinase regulatory subunit 2)
- PIK3R3 (phosphoinositide-3-kinase regulatory subunit 3)
- PIK3R4 (phosphoinositide-3-kinase regulatory subunit 4)
- PIK3R5 (phosphoinositide-3-kinase regulatory subunit 5)
- PIK3R6 (phosphoinositide-3-kinase regulatory subunit 6)
- VAC14 (VAC14 component of PIKFYVE complex)

Set: phosphatidylinositol 3-kinase complex
A protein complex capable of phosphatidylinositol 3-kinase activity and containing subunits of any phosphatidylinositol 3-kinase (PI3K) enzyme. These complexes are divided in three classes (called I, II and III) that differ for their presence across taxonomic groups and for the type of their constituents. Catalytic subunits of phosphatidylinositol 3-kinase enzymes are present in all 3 classes; regulatory subunits of phosphatidylinositol 3-kinase enzymes are present in classes I and III; adaptor proteins have been observed in class II complexes and may be present in other classes too. (Gene Ontology, GO_0005942)
Link: http://amigo.geneontology.org/amigo/term/GO:0005942
